# KDM6A (lysine demethylase 6A) (part 2 of 6)

Organism: Homo sapiens
Source: GTRD 20.06
Method: at least one ChIP-seq meta-cluster of the factor in the promoter, -1000 to +100 bp from the transcription start site

Bound genes, continued:
EIF2B2, KLLN, FAM162A, DAG1, CSGALNACT1-AS1, ENSG00000272921, FAUP4, APP-DT, BRF1, FAM114A1, BTF3, ZNF488, SIRT3, PRR13, SLC35G6, INSM2, LNP1, PTPN1, S100A11, AC084125.1, PNPLA7, SEC24D, GATM, ZCCHC9, AL354813.1,
LINC00937, SQLE-DT, FXR2, RNU6-89P, FBXO46, SOCS2-AS1, UFSP1, AL355075.4, ZNF701, LEFTY1, INHBA, OBSCN-AS1, AL022313.4, AC027088.2, CACNB3, SAMD4A, LRCH3, RPS13, TSR1, BIRC3, MRPL43, ENSG00000130703, TEKT2, CLSTN1, ENSG00000231471,
UBR4, AC004917.1, APIP, MANEAL, KISS1R, MT-TY, ACP1, KHDC4, HCCS-DT, ENSG00000249846, TCP1, AC009163.4, COX7A2, NEDD9, RNU2-63P, ENSG00000205534, LINC00671, PPP3R1, CYB5R1, PSMD2, AC125603.1, ZNF74, SCARNA16, PSAP, GPX1,
RAB3GAP2, TPT1, KIF18B, CAMSAP2, LAMTOR5-AS1, ORMDL2, SECISBP2, ENSG00000279691, CTSC, TM2D1, SPECC1-DT, HAUS1, NSA2, ZC3HAV1, CEBPZOS, STAT2, NDUFA10, BLTP2, INTS2, SEZ6, LXN, TMPRSS3, VPS33B-DT, CLPB, NHSL3,
TENT2, ENSG00000259788, PKD1-AS1, EML2, PUS10, CD274, RPL26L1, ENSG00000253395, DNAJA2-DT, AL135905.1, NANOG, NIPSNAP3B, ZCCHC4, IGHVII-15-1, P2RX4, SNORD45C, GAS6, PLRG1, ATP6V0C, MCC, CORO1A, CD1A, EHD1, AGXT, HGD,
FOXG1, MED30, SLC17A9, ABCA7, LMX1B, CTNNB1, SEMA6C, KIF4A, ST3GAL1, MACROD2, NIT2, AC017104.3, NLRP1, DNLZ, NHSL1, MSRA, RGL4, ARSK, EEF1A1P24, VRK2, C8A, USP19, CFAP157, RNU6ATAC32P, KPNA3,
UCK1, MISP, NAPEPLD, ENSG00000245958, ATP6V1B2, DOCK7-DT, PIP5K1C, MCM3AP, AL445490.1, YES1, GCSIR, AL161937.1, C1orf174, ENSG00000253669, WNT7B, SLC6A15, SLC1A4, CELF6, NUBP1, MPHOSPH10P1, LPXN, SLC28A2-AS1, ENSG00000228816, SH3TC1, TRIM50,
SIAH1, TPK1, UBXN2A, ENSG00000216775, LINC02614, AL161938.1, RLF, MINDY3, RAD21, ENSG00000231808, ENSG00000250938, HS3ST2, SERINC3, ATG10, RHBDF1, SLTM, PLBD1, PPP2R1B, MRGPRG-AS1, RALBP1, CCDC121, CTPS1, ZNF277, ENSG00000276805, USP33,
WDR77, TNS1, AC128687.2, ENSG00000250644, REC8, MIR4665, SNHG20, MFN2, CCDC196, STAU2, ZNF141, OTUD1, DPM1, NT5C1A, TEX12, SVIL, MRPL24, AC020910.5, LINC02226, STRN4, MRPS33, WTIP, CTTNBP2NL, BTG1, SARAF,
EFCAB12, TRMT1L, CASZ1, AC069213.1, ENSG00000273179, NDUFB6, PHF1, ENSG00000256566, IL23A, UFSP2, RNU5B-1, MT-RNR2, ECHDC1, COMMD9, AMD1, FAM131B, WHAMM, ZFP41, GRID2IP, MIR6090, EOGT, RESF1, AL031848.2, TARS1, ENSG00000124593,
POLR2D, STIMATE-MUSTN1, ENSG00000242073, SESN2, ACD, ZNF37BP, TACC1, GAP43, RNF135, MGRN1, ACTMAP, AC091979.2, PIPOX, CNOT8, ENSG00000213486, MCMDC2, ZNF623, CIBAR1, TPRA1, CMAHP, SNX5, SP3, UNC5C, ITCH, GSTA4,
ENSG00000244560, CYP17A1, MYADML2, KIF17, DDX11L10, RNF185, DERL2, RNF128, GZF1, RNFT1-DT, ENSG00000258404, ITGB4, AC116025.2, RPL13A, PRCP, H3C11, LINC00479, ENSG00000264187, RAB5B, KCNT2, TRIM11, POLA1, ATP8B5P, LGI4, LY6G5C,
TNPO1, OR10T2, PSMD6, ENSG00000254483, ENSG00000203709, KLHDC9, GTPBP8, RN7SKP130, IPO7, RNMT, CDK11B, ZNF182, POLR2F-AS1, ST3GAL4, CPEB1-AS1, C22orf42, SYCP2, MAP1S, ENSG00000279799, ENSG00000231466, AL354892.2, ENSG00000251535, ENSG00000225506, MED23, S100A14,
STX8, BMP8B, AP003128.1, AC012485.1, TMSB4XP4, ENSG00000267228, TSC2, FCMR, AMMECR1L, COX4I1, ACAD9, ALKBH1, MT-CO1, NOD2, MT-TI, SP140L, MAP4K4, LINC02579, ZDHHC6, ZMAT5, NEXN-AS1, MT-TH, ENSG00000257941, ALLC, ENSG00000273154,
HOMEZ, CLCN7, ENSG00000180071, LSM10, PIP5K1B, CBFB, DTX3L, RUMY2, MKRN1, GRAP2, JRKL, ENSG00000260233, ERO1A, BRI3, SRP14-DT, AC127002.2, TRGV3, AASDH, LYAR, C1orf220, FAM117B, RBM38, CHMP3, ADCY6, CDK5R2,
MSH3, TRAM2, DLG5, MAFB, AKAP3, ERO1B, RMRP, PITX1-AS1, EFNA1, ENSG00000264545, AC074286.1, DNTTIP2, PTCH1, PARD6G-AS1, RPL38, ARL15, ENSG00000261423, TBC1D4, ENSG00000272172, ZNF232, MIR205HG, AC008735.2, LOC105372253, MRPS17, BCL2L13,
RPL21P25, LIMD1, TREH, HIF3A, HSPA4L, ENSG00000235501, DNAH9, SKA2, TBC1D14, CRAMP1, DPY19L3-DT, ENSG00000214429, ENSG00000231294, TSSC4, ENSG00000236751, KCNH5, MECP2, MEMO1P4, MBOAT1, ASRGL1, ENSG00000224614, MOCS1, IGHE, USP27X-DT, KMT2A,
KDM5C, SIAE, TNS2, FAM86HP, CASTOR3P, CECR2, LENG8-AS1, ARHGAP15, AURKA, RXRB, FBXO27, ENSG00000275386, LAMTOR1, ENSG00000279322, UBE2V1P4, MIR7973-1, LINC01750, KLHL27, LUC7L2, ENSG00000279063, ENSG00000233529, AC026726.1, FNIP1, AL162231.2, PET117,
ENSG00000253410, CAPZA1, AP3B2, SNORD27, NME1, TMEM30A-DT, PLEKHM1P1, ABAT, ENSG00000251032, VCAM1, MBNL2, KIF26A, ATP2A1, MDC1, ENSG00000276784, RBM18, FZD3, TBC1D22A, PLXNB1, ENSG00000279605, LMF2, LOC124908064, ZNF506, ENSG00000240875, NFATC3,
LOC101928994, NDUFA6-DT, LINC01359, ENSG00000233008, SLC10A3, MAD2L1BP, SP1, LOC124900372, NHLRC2, CAMK2G, AC023790.2, ENSG00000280331, SGSM3, JTB-DT, TMEM190, LINC01260, CNN3, ZNF497, TRIM37, TMEM127, LRRC40, TXLNA, ZNF283, ANKRD33B, ENSG00000100101,
STX6, AC024575.1, TMEM169, G6PC3, CLDN14, VAMP8, CACUL1, NTMT1, GDI2, PKP2, ANKFY1, HOTAIRM1, IPO13, TTC39A, RNASEK, KIF3B, NOP58, RAB3IL1, INTS10, NDUFAF4, MVB12A, TTC7B-AS1, AC018653.1, HEY1, NEIL1,
SUMF2, FAM66B, EIF3J, LOC101929536, ZAP70, ITGAL, DUSP18, PRKCG, KCNK5, LINC00881, ENSG00000261071, FLJ33534, AC134349.1, PRODH2, TRAPPC2B, ZCCHC18, MIR223HG, ENSG00000279602, GREB1, ZNF878, KANSL1L, CRLS1, BMP7, DDX5, FGA,
TSNAXIP1, ARRDC4, RABGAP1L-DT, RDH14, SMDT1, VCPKMT, PIP4K2A, ABCG1, GAR1-DT, ENSG00000258446, PRXL2A, HARS2, ERRFI1, AC079305.1, NDUFV1-DT, RPL7L1, AHI1, ASAH1, TMTC4, RN7SL382P, EXOC3, ZNF324, PARG, VIPAS39, MGA,
KCNN3, ST13, RWDD3, STRADB, PPIAP57, AQP6, PAPSS1, AC022706.1, ENSG00000276141, SPATA7, PRR11, RCC1L, CLIC4, PIK3C2A, KIFC2, TOGARAM1, Z97653.1, RASSF9, POLR2J3-UPK3BL2, LINGO1, GEMIN5, ENSG00000248503, MRRF, AP5B1, EXOSC3,
HSD17B11, SLC25A21, BLNK, LRIG2-DT, IDS, LINC01126, GSTO1, NPAT, ENSG00000279806, ENSG00000264057, CNBD2, BRF2, UNK, CEP41, AC091271.1, ANKMY1, NOL6, ATP1A1, EEF1AKMT2, POC1A, PLAUR, ENSG00000226747, CFAP418, CREM, CITED4,
SLFN5, ETS1, ENSG00000227671, GALC, ACTL6A, UBASH3B, LETM1, XPNPEP3, AL592114.3, PTDSS2, SEC14L5, RNF4, HSPA1A, ABCC11, CCDC136, SPTB, AARSD1, NAT16, BTK, MINDY1, SNAI3, DUSP11, AL008638.6, SHF, AFTPH,
PKHD1L1, LYNX1, PIMREG, ALG14, SEM1, DLX4, COL18A1-AS2, GDPD2, GALNT4, ZNF487, DLGAP3, SLC43A1, ENSG00000206417, MARCHF5, CUL7, SETDB2, AC073525.1, CTNNBL1, MOAP1, ARFGEF3, CCDC90B, ENSG00000269693, ATP5PD, ENSG00000236352, TADA1,
MRPL57P1, CREBRF, DPF3, FOXJ3, ZRANB3, PREPL, EFEMP1, PYCR3, DRC8, RFT1, ENSG00000272086, ENSG00000254027, ATL2, ACSF3, TMEM47, KLHL41, AC004771.3, RRM2B, RPGR, NORAD, FN1, ANKRD26, PLCD4, ZNF750, MED26,
CALM3, C1orf50, ATRNL1, TAF9, ENSG00000228903, ME2, PALM2, TMEM123-DT, ENSG00000228242, ATP6V1G2, PTGDS, LRRC58, PDCL, PCBP1-AS1, BAZ2B, KDF1, AC008703.1, STK36, AC134772.1, WDR91, PRPF18, SPATA6L, CCT6A, RNF7, KDM5D,
NOTUM, PPM1D, ZDHHC4, ENSG00000233780, SLC38A4-AS1, PDZD8, PRSS30P, ZNF276, DIRC3, EFHB, ENSG00000260411, TXLNG, ADAM11, HNRNPA0, AC074032.1, NMRK1, ENSG00000231585, UBAC2-AS1, ENSG00000249056, STARD13, COA8, TTBK2, GLRX2, C1orf210, ENSG00000269145,
GZMOP, AKAP12, HIBADH, EMB, FNTB, ABHD2, SPATA2, HPCAL1, ENSG00000258425, PPP5C, ENSG00000278922, JRK, CIAO2B, C1orf21-DT, ARHGAP26, TRMT10C, SMG1P3, EGFL7, MIR3151, SEPSECS, GCNT2, AASDHPPT, SAMD12, NFYA, AC110769.2,
CAMKK1, AC008738.1, ENSG00000251461, TMEM37, CHD9, PPFIBP1, HNRNPUL2-BSCL2, BBLN, ZYG11B, APOF, SVBP, ADH4, EPIC1, MYO9B, RARA, ENSG00000248993, LINC02265, C19orf48P, ANKRD27, RPS2, GNPAT, ENSG00000258527, ENSG00000273724, RPL29P34, AC026785.3,
LOC107984948, PRICKLE2, MIR3681HG, C3, EYA3, WDR35, CTNND1, ENSG00000258665, FBXO41, B3GALT4, NINJ1, FZD1, PTGFRN, RN7SL1, DNAJB9, NR4A2, Z95114.4, ISOC1, ARG1, RBBP5, LAMC1, ENSG00000250910, LOC124905170, RNF180, AL139246.5,
EMP2, MAPKAPK3, RPL31, SAMD11, ENSG00000260806, CFAP161, AMACR, ZNF785, SLC11A2, AC133919.2, UQCC2, E2F1, HMGB3P22, KBTBD4, MRPL41, TEX30, ZNF587B, TENT5C, TBCCD1, SNED1, C21orf91, FBH1, MIR126, DLG1, NEDD4L,
USP32, CAPSL, KLHL36, IRF6, ENSG00000233170, MGAT5, BMS1P4, SIRT7, ENSG00000256969, HMGB2, RNPS1, VEPH1, GRAMD1C, AP000347.2, AC009269.5, ENSG00000258474, AGPS, UTP14A, AC008667.4, ENSG00000219608, ST3GAL3, LOC101927572, LSM5, MSRB1, VWCE,
MRPL39, PRRT3, AC005342.1, KCNIP2-AS1, ENSG00000253552, TNPO2, PIK3C2B, PTPRF, GREB1L-DT, ATP2A2, LMCD1, HSPA2-AS1, ANAPC15, ENSG00000258653, NIFK, C2, TRIM35, HSPD1, GRHL3, ASIC3, PGAP4, PI4K2A, MPND, ZNF34, PBK,
KAZALD1, FUBP1, ENSG00000239626, TRAV40, CDC37L1-DT, GARIN5B, ANKRD54, ZNF175, USP46-DT, ZNF335, RN7SKP134, UBE2J2, ZNF8-ERVK3-1, NACAD, COA4, TMEM95, GSC, IDI1, ENSG00000255045, NOL4, TSPAN33, MRPS18C, RAB1B, AC012564.1, RREB1,
TMED2, CRLF2, ZSCAN23, MT-TP, ENSG00000280362, RN7SL736P, ANKRD11, BTN3A1, BCL11A, SEC1P, ENSG00000255121, CHCHD7, ENSG00000280277, NBPF9, SNORA14B, RNASET2, CPEB2-DT, SDC4, STPG1, NDUFAF8, ISCA1, PGD, NT5C2, KAT6A, NACC1,
HCG27, AP001062.2, ESYT1, METTL23, BAIAP2-DT, NLGN2, MYO7A, PDHB, LINC00229, AL160035.1, ENSG00000271119, UBE2Q1, PSEN1, CD80, RSPH3, MCEE, NOD1, RPA2, PLAA, SPRY1, NOL11, PABPC1L, ZDHHC14, ATMIN, TULP4,
LINC01762, WDR11-DT, LAP3, ENSG00000256073, JMJD8, SLC71A1, CARMIL1, ETV1, RRP7A, MCM5, MSRB3, MTND1P15, HTR7P1, MCM6, ENSG00000274086, GLRA1, ACSM2A, SMURF2, METTL8, RGPD8, HECA, HYOU1, ITGB1, AC005736.2, MAGIX,
SLC49A4, CYP4B1, PDGFRA, RNF38, LAPTM4A, AL137024.1, DROSHA, TMEM234, ADAMTS9-AS1, LRP8, JOSD1, KRTCAP3, AL138899.1, SLC30A7, PELI1, UTP23, H2BC11, ATP5MFP1, RHOJ, CCT5, SLC25A20, ZNF254, FKBP2, MCM2, CYP51A1-AS1,
H1-0, PERP, ATF7-NPFF, ERCC6L2, ENSG00000261458, ENSG00000260608, CCND3, FAAH, BTBD3, TCF7L2, FSD1, KIFBP, HADHA, CNTD1, ZMAT3, CD320, AC010201.1, PTPRG-AS1, CCDC152, MASP1, PRRC2B, ZBTB1, SLC9A1, LOC124909376, POLR3F,
PRPF19, MBOAT7, SBF2, ENSG00000256028, PREB, XNDC1N, MRPS5, ING4, SLC37A2, ZSCAN1, CHST11, ACAP3, TRCR1, ENSG00000279466, PHAF1, LAIR1, VIM, CSNK1G2, PPP1R3B, PNMA8C, AP001189.5, IDNK, SH3TC2-DT, ANKRD36, BRINP3-DT,
GTF3A, SMARCA4, FAM13B, AC010745.2, MRPS26, KHK, WHR1, GPC3, POGLUT2, TEAD1, TSPAN9, ENSG00000248537, LOC124904072, MCMBP, RNF169, PWP1, PSME3IP1, TOX2, PTGR1, MYBL2, SRSF5, LRRC20, CENPE, AL451069.2, ENSG00000277142,
LINC01775, VPS28, TIMM13, ATPAF1, PHOSPHO2, NLRP14, DCDC1, MCM7, LIN28B, ZNF252P, TXNDC11, LOC124900193, ENSG00000272894, TSPAN32, SLC4A2, CPQ, DENND5A, ENSG00000228757, ENSG00000279628, MIR4999, LIPH, RPS4Y1P1, RIN1, AC090229.1, ENSG00000283201,
PPP1R15B, SORD2P, TXNDC15, DNAH12, TUBA1C, ZNF384, ZNF417, XPOTP1, AMOTL2, NR0B2, CHMP5, AP005482.2, TK2, DPYSL5, UBE2Q2P1, DTYMK, ZNF789, LRCH1, MIR3188, MIR4500HG, THEM4, SLC27A5, EPHX1, ENSG00000237436, CFI,
ARHGAP4, PPP2R5B, SENP8, ASF1A, COX6A1, PLEKHF2, ENSG00000267475, STOML2, TOR1B, AHSG, HBP1, ZNF618, BCAS2, COG5, LOC100419318, BTD, RUNDC3B, ENSG00000260274, RIC3, CFL1, PSMB8, ROGDI, ENSG00000232445, VIM-AS1, HDAC7,
HSPE1-MOB4, CDC42BPG, AP000345.2, KIF14, NAA60, ZNF711, RXYLT1, AC068389.2, B3GALNT2, PCDHGC3, AC010333.3, PTPRD-DT, ENSG00000237263, PSMB3, WDHD1, AC007849.1, LINC01635, SLC35F6, NBEAL2, NOMO3, MIR4706, AC099524.1, MUC20, SERGEF, ZBTB5,
MLLT3, RCAN2-DT, ENSG00000234489, ENSG00000237655, ZNF770, DRC9, ECI1, ABHD3, ENSG00000254635, RNF14, TXNDC9, HSD17B6, PPP1R12A, SLAIN2, PBX1, RMI1, ENSG00000273299, AC005779.1, DLL4, ITGB3, CAV1, MIR4470, ENSG00000281676, PPP6R2, NCSTN,
TMED8, RPS25P7, CHMP1B, HOXC5, COG4, TP53I13, ELK2AP, ENSG00000267120, STC1, VPS39, ENSG00000270136, OGDHL, MAP9, MAPT, HNRNPU, ENSG00000234336, RCN3, ENSG00000280186, SIX5, ABR, FABP1, PHF19, PGAM1, TNFRSF1A, AC017100.1,
HISLA, SLC52A2, SVIP, MAPK11, ENSG00000166848, SHOC2, USP12, AC007100.1, JAK2, KAT8, SMIM15, ZBTB20-AS4, PRAF2, DNAAF10, FKBP14, ENSG00000250264, TEN1, S100A13, IQCH, HRG, AP3M1, CLINT1, SLC16A2, RAB33B, OSTF1,
CSK, NME3, ENSG00000272662, TMCC2, HCG15, MEMO1, CIZ1, BCAS1, PEX13, TCF4, SRGAP2, TMEM54, HAAO, FAH, PPEF1, TXNRD1, ENSG00000229143, ENSG00000273269, EEIG1, AC008572.1, ENSG00000236021, ENSG00000235494, PNRC1-DT, DGAT1, RNF207,
PCF11, ENSG00000237980, CSAD, TMEM125, H4C16, ENSG00000181222, PSPH, AC090360.1, MRPL45, ZNF627, LINC01091, C19orf73, OLMALINC, CTB-30L5.1, WDR38, LINC02633, ENSG00000226239, MT-ATP6, HSPB6, RBM34, AP002478.2, ENSG00000277013, AC008966.2, PCBD2, FZD4,
NPAS1, RPS15, ENSG00000279362, ENSG00000106540, EBLN3P, MAP3K12, NUAK2, MOGS, AIFM1P1, CDIP1, CYRIB, ARPC4-TTLL3, GABARAPL2, AKAP9, NOP14, C14orf119, MBP, GSTCD, PARP16, NDUFB5, SUV39H1, PLPP6, PUM2, CCT6B, TENM4,
YDJC, ZNF383, ENSG00000272916, UGDH, HTR3A, POLE2, MYO18A, NMD3, PHACTR4, ENSG00000279306, EXD1, KHNYN, ENSG00000215483, PPP1R15A, HTRA2, RILP, RGS3, MIR6780A, AL583722.2, HELQ, ENSG00000229155, EIF2S1, LRRC47, HIP1R, DPF2,
LINC00929, CDC16, ZNF185, HYPK, ENSG00000251569, LOC124904695, SLC39A2, SLC35F3, AP003472.2, FLVCR1-DT, CETN2, LGALS1, DHX30, ENSG00000280440, HK2, ENSG00000236514, TRIM33, LOC124901355, ESRRA, MKRN2OS, LINC01322, AC008764.5, ENSG00000265451, PDCD7, ZFP62,
SYNM, CERT1, C2CD4C, SLC2A10, DOK4, FAM228B, INTS6L, ZNF582, CPNE3, ENSG00000260213, GTPBP6, ENSG00000257155, CUTC, SLC5A2, KCNC1, ITGA2B, NUTF2, ITSN1, RHAG, ENSG00000274949, UBP1, H2AC7, NUP93-DT, AL157871.6, B4GALT6,
AC133552.5, CCDC22, BET1, KLF14, COL6A4P1, ENSG00000230910, ENSG00000225264, NNMT, AL731577.2, RPP25L, ARHGEF3, HIGD2A, CHCHD4, MIR4515, MAPK9, ENSG00000254610, PRKD3-DT, PTBP3, MIR5588, STKLD1, KCNK12, FANCD2OS, SNORC, ENSG00000258469, AC091045.1,
ALDH16A1, PPM1G, ENSG00000244036, AC006026.3, ZNF2, GPR19, AC007405.3, ETV3, DDHD1-DT, BRD7, ALKBH3-AS1, ENSG00000257878, ENSG00000214347, DPY19L2, NCOR2, GFUS, SAP30-DT, CHILL1, RPS28, LDB3, CCDC14, SET, LAMA3, ENSG00000159239, MITF,
SNORD3J, FOLR1, AC124944.1, ENTPD4, GTPBP4, CANX, KIF18A, DDX42, LSM4, CDAN1, SPATA17, SPACA6, FER1L5, CAMK2N1, SLC20A2, PHYHD1, H2BC17, EMC6, SULT1B1, ENSG00000280187, AL357033.3, CCNE2, GADD45B, ENSG00000225690, PLPPR2,
APBB2, DCAF15, RCE1, AC011726.3, RNU6-316P, BEX3, CIAPIN1, NDUFA2, LSM12, RERE, ZNF776, SEC24B-AS1, MYL6, ACOX3, AC242426.2, ZFAND3, ABHD10, ZNF519, DCAF17, AGRN, ACTB, TRIM44, CWF19L1, EXOC4, SPHK1,
LOC101930276, S100A4, DIAPH3, H1-4, CLUHP3, FNDC11, LPP, AL160313.1, RNF103-CHMP3, EFNB1, WASH2P, HPN, PCK2, ENSG00000260927, FAM32A, CCS, RNU6-826P, MAU2, AC108752.1, TRMT10B, ENSG00000226912, VWA3B, ZNF449, IARS2, PIGL,
MRPS23, CYP39A1, CTSB, NOC3L, AC020978.5, NBAS, ENSG00000258957, TJP1, ENSG00000253320, ARGLU1, DUSP10, PIK3C3, SLC25A32, SNRPA1-DT, ENSG00000236717, ENSG00000226510, DHRS7, HDAC3, TOP2B, SERTAD3-AS1, CATSPERD, EIF3I, ENSG00000259096, AC027601.3, GPRIN1,
HMCES, NAT8, ENSG00000259132, ENSG00000262708, AC104389.2, RPL10A, PGAP2, ARL2BP, FLNA, RPS6KA4, DZIP3, LINC01535, ENSG00000257052, PABPC1, NR2F2, FMNL3, ZNF345, IGF2, FOXO3, C4orf46, LINC01101, ARL2-SNX15, POLR2J, DENND6B, TMCO6,
NAMPT-AS1, ABHD5, ITGA3, CLK1, DRC12, LINC02522, ENSG00000274396, EPHB4, CAST, SPOP, ENSG00000237021, CBX5, PKM, RNU7-27P, LMTK2, MTND5P11, GIGYF2, CCDC106, PYGB, AC008608.2, RHOQ, DEPDC1, ENSG00000279119, RASEF, RNU6-849P,
B3GALT6, CES2, MEA1, TMEM82, ZNF732, YOD1, ATF6B, NDUFB7, U2AF1L4, AC005746.3, TELO2, AL596094.1, CHAC1, NEIL2, GTF2H4, TREX1, ARNT2-DT, BMERB1, EGLN3, PFDN6, ATP13A2, AP000786.1, RAB4A-AS1, MIR1273C, ARFGEF2,
CCSER1, DARS1, MAP3K13, AL132712.1, LOC646548, EDEM3, MBD6, AP003717.1, ISCU, SIK2, SNORD46, LRRC59, SPTSSB, CRTC1, KIAA1671, SMARCD2, RAD54L, ENSG00000223935, LINC01144, SGF29, MEF2A, METAP2, ENSG00000272822, XRCC3, COQ10A,
HSBP1, CFAP77, B3GNT2, LAMB2, ENSG00000263063, CFAP410, TAOK1, TBC1D12, RASSF3-AS1, CCDC138, GTF2H3, UBE2V1P7, PTCD1, ENSG00000159216, CCDC28A, ENSG00000230658, SIX2, ZNRF3, SNX18, ENSG00000228201, PELATON, FOXK1, ENSG00000251550, PAIP2, ACAD8,
TSLIG3B, TRAPPC6A, KDM1B, PFN2, VTRNA1-1, ZMYM1, ZRANB2, LOC124900339, COX11, ENSG00000261459, ZBTB38, ZC2HC1A, FOXRED1, AL353803.4, RLIG1, RGR, SAC3D1, CFDP1, ENSG00000267581, SCLY, ACBD4, RPL19P15, ENSG00000197912, AC073842.1, AOAH,
MRPL33, GOLPH3L, CCNC, ENSG00000245694, TRAF3IP3, ENSG00000255790, OSCAR, ENSG00000256591, AC108025.1, RSPH9, BACC1, RNF11, ANXA4, ENSG00000250666, RCC2-AS1, AC005323.2, LINC01145, SLX4IP, ENSG00000258941, ENSG00000239985, AKAIN1, ENSG00000197536, SEPTIN10, TDRD12, NRXN2,
SMYD4, ISM1, MARCHF7, VAMP2, CENPL, IFT46, SCARB1, TTC39A-AS1, GDF9, MIR4673, HNRNPLL, ENSG00000264920, MIR3926-2, POLN, ZNF160, DDX19B, PDE7B-AS1, ENSG00000249669, MIR298, CHCHD3, LOC107984851, LOC100131496, UAP1, CSF1, MKLN1,
PRR15L, HSPB1, BEND3, RAPGEF4, EDEM1, DDX59, B3GALT5-AS1, ITM2C, AC009271.1, SNX16, TTLL9, CA1, PDE11A, ZNF202, KRABD5, TMEM221, LINC02289, LINC02168, MAPRE2, MFAP5, PRKD3, PAFAH1B1, DNAAF1, SRRM1, ATG4C,
GPSM3, POP4, ULBP2, PSMC3IP, PCSK1, AL591167.1, CASTOR1, DMGDH, UGCG, ZNF689, SLC25A17, ENSG00000283142, FAM86B3P, LYSMD4, MORF4L1, CCP110, ACADS, KIDINS220, CABP1, JSRP1, APOBEC3B, AC022007.1, PON3, HAS2, GCOM1,
SERPINA10, SART1, SLC25A18, SLC66A2, SLC12A7, B3GNT7, FGF8, EHD2, CBFA2T3, STIM2-AS1, NT5C3A, SCAPER, ENSG00000267852, ACTR1B, FBXO44, TLCD4, P2RX6, ENSG00000224040, TASOR, GUSB, ERCC6L, MIR4449, RSPH1-DT, AC243829.1, ADHFE1,
ENSG00000260475, IGLV1-47, EMG1, AC009630.3, XPO5, ERICH6-AS1, ENSG00000258017, MIR574, DSCC1, ENSG00000263917, TTC5, BNIPL, HES5, SFTA2, PIN1-DT, PARP3, LOC105371062, AC005225.2, TRAF6, PTPN12, LCAT, ENSG00000234535, TOMM40L, DNPEP, ABTB3,
SRSF4, ENSG00000225039, ZNF629, LOXL4, PPP1R16A, SRM, GOLGA7B-DT, CADM1, ENSG00000229970, MAPK3, SLMAP, FDFT1, PGBD1, TRAIP, AKAP8, ZNF296, LPCAT3, KLF10, PLEKHG4, ENSG00000196741, RANBP1, BDNF-AS, MYT1L, RGS20, ENSG00000214900,
LTBP3, ENSG00000180385, ENOSF1, ZNF426-DT, ENSG00000227295, TMSB10, ENSG00000258591, EFCAB7, YTHDC2, MTOR, ENSG00000151067, EEF1E1, L3MBTL2, SMAD2, TMEM41A, OTUD6B-AS1, ENSG00000244541, ENSG00000264300, SF3B4, TMUB1, MVP, GRK5, BTN2A2, ENSG00000255835, PLD2,
NMI, ECHDC2, ACTR2, FNDC3A, ENSG00000230731, TDRD7, CEP135, UPK2, FAM107B, AL135902.2, Z82214.1, ASXL1, NFIL3, LBHD1, ENSG00000271200, PYM1, SETMAR, SKIC8, ENSG00000271888, ARNT2, SULF2, TCEAL9, GPHRA, UTP3, TIAM2,
MRPL11, LINC01555, CCDC126, UBXN4, TMEM86A, ENSG00000214646, ARF3, ENSG00000256925, RNASE11, CNGA1, ENSG00000228918, NR3C2, ZNF358, IVNS1ABP, ANKRD34A, RNF31, MED4, STT3A-AS1, GPS1, ABCC5-AS1, NFE2L1-DT, SAR1A, PRPF39-DT, FSD1L, TFAM,
SNRPB, SLC25A51, TMEM120A, DPYSL3, NQO2-AS1, RRAGC, THAP11, AADAT, RPL23AP5, RGS18, GPC1-AS1, TRIB2, RTRAF, KCNC2, FAM187A, CITED2, ZNF184, LINC01777, PRSS54, FAM149A, SCAT8, ZNF214, PATJ, IGHD, CD81,
AP1G1, MATN1-AS1, LIAS, APOA2, ENSG00000272205, TEF, FAHD1, MCFD2, LINC01508, PSD3, ENSG00000228236, MIR3180-4, WDR46, ENSG00000251301, ENSG00000267760, SMARCB1, EPHA2, TCHHL1, ABTB1, AURKAIP1, TFF3, ANXA1, ENSG00000272459, ZNF585A, UBE2F,
ENTPD6, SVOP, FAAP24, UBE2C, ZWILCH, AC015917.2, BTBD10, GPRC5A, LFNG, RWDD2A, EDNRA, SUN1, PFDN1, SYNCRIP, ENSG00000120341, FOXJ2, GPX4, PCBP1, HCFC2, SMG5, HSDL2, EIF4EBP2, BCAS3, FUCA2, TLK2,
IFIH1, HNRNPH1, AL358472.4, NHERF1, THAP12, MAP1A, NLRX1, MC1R, TTC23, ZNF490, AC021549.1, AL157414.2, FBXL16, TMEM165, C6orf132, C17orf114, LOC105370921, KLHL4, ARL6IP1, EIF4A2, PSMC1, COL6A1, ENSG00000278144, ENSG00000272969, LOC124905166,
SLC3A2, ENSG00000224334, PHLDB1, STAR, RPSAP74, ENSG00000266575, AC125613.1, TPBG, FMC1-LUC7L2, USP27X, TBCC, PYGL, OR4K8P, HEXIM2, TRAPPC14, AC093083.1, ZGPAT, ENSG00000259826, BTN2A1, OXA1L-DT, ZFAS1, C15orf40, VPS13B, KLHL8, AL583852.1,
ENSG00000279363, ENSG00000250816, BPNT2, NAPG, GPKOW, LOC105372988, ZNF416, TUFM, ECE1, PRH1-PRR4, C9orf152, NDUFS5, LINC00680, KLC2, ANKRD17, CLEC2D, ELL, SF3A1, RNU6ATAC, RABGGTB, UBQLN4, CGB7, TRABD2B, AC073263.1, AL157813.1,
PLXNB2, GNRHR2, TLR1, SNX6, NACA4P, PDZD7, HOMER3, H2BC10, CSF1R, ETV2, MIR3181, NAP1L4, CCDC122, MAGI1, ZBED3-AS1, FKRP, ITGAE, AC005332.6, ENSG00000261002, ENSG00000267472, ZNF566, ENSG00000260007, NEDD8-MDP1, TKT, HYAL3,
ASTE1, STXBP5L, PSMA2, TMEM218, TMEM161A, ENSG00000220804, VPS36, THOC7, CALU, FAM225A, RNU6-169P, UBXN6, PRELID3BP5, POLR3B, ENSG00000224086, RNF32, FNBP4, ACLY, AC079447.1, MYO5C, SNTA1, BAX, MITD1, AGAP1, ENSG00000260404,
ENSG00000269749, CDKL3, ZNF782, SLC34A1, SP100, AC091544.4, ZNF593, KCTD9, PRPSAP1, RND3, POLR2M, PDZD2, ENSG00000260742, SLC35A1, HPS4, KNL1, NUP205, CDH24, AL137027.1, ENSG00000279956, VPS13C, MIR212, ENSG00000258655, PPP1R3F, SEC23A-AS1,
FAM222B, ELFN1-AS1, BOP1, SKAP2, ENKUR, CRTAM, ATN1, TMEM25, ENSG00000257191, LINC00620, TPR, RUNDC3A, LOC124903956, KRTAP3-1, ARCN1, ZNF507, FAM218A, DUX4L18, NOX4, MIR4530, PMS2CL, DRD1, HMGN3, MAOA, HMGN2,
ZNF600, DNAI4, DACT3-AS1, TST, MEG3, OXR1, ELL2, CENPC, SMIM10L1, LIAT1, AL365295.1, LONP2, CDCA3, FMC1, PCNP, NOP10, XRCC1, INO80C, AC002456.1, ZBTB47, ENSG00000259687, HLA-F, PTS, NIBAN3, CCDC33-AS1,
ENSG00000259003, SPAST, CTTN, GGCX, MSMP, LOC101927608, MUC13, PPT2-EGFL8, IFIT1, NUDT4, PTGDR2, DNAAF5, HSP90AB1, ENSG00000267110, EID2, LINC01168, RAB2B, TUFT1, RMND1, USP24, CDV3, VAMP5, ANKS6, ADCK1, SMC2,
DYNC1H1, TCN2, RC3H1-DT, USP40, RNH1, ZNF611, ATG9A, CD70, TAPT1-AS1, ACHE, PLEKHH3, HPF1, DPEP3, DSN1, ARRDC3-AS1, LRRC37A5P, BAZ2A, MIR130AHG, MRGBP, ZNF620, ENSG00000236008, ENSG00000267002, BAK1, MBD3, CHSY3,
COL4A6, UQCRFS1-DT, PEX26, MUC15, PGGT1B, TAPBP, ENSG00000213160, GPATCH4, PUF60, JMJD4, HPDL, ASNSD1, HOOK2, SLC20A1, CCNA2, SLC29A3, IGSF23, PRKDC, AC093484.2, SRGAP3, ZNF17, LNCATV, SIKE1, AC087623.2, NOB1,
CHIC2, AURKB, SBK1, FOXC1, LINC00642, DONSON, CPNE1, TSEN54, SLC35H1, UBE3B, AC083843.2, ZBED3, MTA2, CROCC, ENSG00000264914, RN7SK, SPATA2L, NKAPD1, ENSG00000246596, ENSG00000258674, SUPT20H, TRBV27, AFF3, FDPS, TMEM38B,
AC084291.1, BFSP1, KANSL1, COX7B, CTDP1, ARL6IP6, TMEM41B, DYRK4, NAGS, ZNF791, TTC17, NUDT8, ENSG00000260148, UBR5, KIF2C, SPATA33, ENSG00000279329, ENSG00000255139, AC114956.1, EHMT1, MTPN, TMEM14B, SRC, ACE2, WDFY1,
CACYBP, RPS17P6, ISL2, THAP4, ZDHHC20, STK38, CALM1, PIM2, TRAK1, CBX8, ANKRD20A11P, CYP17A1-AS1, GLMP, ZNF251, ADGRL1-AS1, FZD4-DT, CEBPG, FSTL5, MFN1, NDUFAF2, NSMCE1-DT, ODF2L, ZNF678, C9orf78, NDEL1,
ENSG00000241143, LBR, ENSG00000271430, GLCE, RAP1GAP, CGRRF1, VASP, ENSG00000243193, CACNA1G-AS1, NADK, CCAR1, HOXC10, PPWD1, C16orf54, HGSNAT, HACD1, MT-TE, FGFR1OP2, BBS12, MIDEAS-AS1, MIR22HG, TMEM217, DCXR-DT, ALAS1, RAB23,
CFAP91, CLCN3, ZFAND1, SLC35A2, SIRT5, SNX4, COA6, MIR4259, NHLRC1, ENSG00000263082, PYCR2, ENSG00000249262, DR1, PHF8, RALY, ARHGAP31, ZMYM4, TM4SF1, FGF12, TFPI, NR4A3, IGF2BP1, NEK7, P2RX1, ENSG00000255517,
COPB1, NOXO1, ZBTB7B, ENSG00000276089, TAS1R1, PITPNA, FAM174A-DT, NOMO1, SRP72P2, NDUFAF7, FXR1, BTBD7, ENSG00000280151, PSMD9, GOLT1A, LINC03021, METTL15, AC015712.7, CDK5RAP2, PLPP7, SRGAP1, GLTP, RWDD1, DNAJB5, LRRC28,
MGME1, MTFMT, NDUFV2, AC074212.1, VAV2, MISO1, SSBP4, MAPK6-DT, EIF2S2, TSPAN19, SCARNA2, FAM86MP, SH2D7, MIR4536-1, AC135050.4, UPP2, AL158152.2, TEX264, ENSG00000245526, ENSG00000279609, MRPL58, PCLO, PLAGL1, PIGP, RUVBL1-AS1,
ARRDC1, MTLN, OCRL, OSER1, ENSG00000218502, ENSG00000257818, RPL8, ZNF143-AS1, SACK1F, SDSL, ACSL3, UBE2W, ZNF79, BTBD8, CYP46A1, H3C1, ENSG00000260000, CDR2-DT, ZFP3-DT, RNASEK-C17orf49, MRPS12, GRAMD1A, TICRR, SFXN3, PPP1R3C,
ARV1, TLX2, VIRMA, ENSG00000259404, RPS12P28, ARL16, MANF, MRPL47, F11R, CHLSN, TRMT10A, AC068473.5, ACTN1-DT, PHF2, FIS1, ARB2A, CCDC107, RETSAT, SCN2A, ACTN1, TUBG1, LAX1, GPR158, ENSG00000250762, ELOVL5,
ERI2, ZNF503, TIPARP, HARBI1, SIL1, ENSG00000234699, PRRT2, ENSG00000235159, CLNK, FHL1P1, EDRF1, SCUBE1, ZC3H18, ENSG00000258924, EPHB6, AAMP, ORM1, TRNP1, ETFRF1, HERPUD2, UBE3D, CTSV, AHCYL2, STARD7, AQP11,
PDIK1L, ABCB10, EP300, TRMT11, ANP32B, PTPRN2, ZNF223, LMAN2, IFT57, RETNLB, RBM26, FAM53A, C19orf33, AZGP1P2, PFN1, KCNJ4, TTR, RAB39B, MARCHF10-DT, MRFAP1L2, MAFA, POLR2J2-UPK3BL1, POLQ, ENSG00000256500, MICOS13,
NSG2, DGUOK, GUSBP2, SP6, ENSG00000262772, PARN, MTRR, SOWAHC, SAP18, ZNF569, MR1, NSMCE1, RNU11, CRYGEP, THSD1, SCAF11, PAN2, PTCD3, ECI2-DT, SKIDA1, TMED7-TICAM2, DPH6, SOS2, TBC1D10C, AC008635.1,
ENSG00000262801, LINC02777, ZBTB6, FBXO17, MIR4661, SNORD1C, SRRT, ZBTB24, CHAF1A, DNA2, BCLAF1, ABHD14A, ENSG00000277072, SLA, MRPS16, CD276, ENSG00000228839, CPEB4, AL161638.2, AC074011.1, GPATCH3, ENSG00000225806, YY1AP1, RPTOR, ENSG00000270775,
HMMR, ENSG00000279744, LOC105372480, YEATS4, CENPU, TCAIM, MIPEPP3, HSD17B7, ARHGEF17, CBX4, AGO2, UCK2, ENSG00000181135, ANKS4B, ZNF821, SEC22C, LYSMD3, CAPN7, ENSG00000278966, SORL1-AS1, ENSG00000263369, ZNF544, MIR320A, ENSG00000270347, FAM20C,
COX14, AC099063.1, ENSG00000112541, AC073314.1, AC113608.2, PIWIL2, LRP12, BRPF3, PECR, KRT18P46, AC023509.3, LRRC37B, EOLA2-DT, LINC00471, LINC02324, AL353622.2, PDXDC2P, ENSG00000223508, AC108134.3, ENSG00000274322, PHRF1, ENSG00000259316, SLC68A1, RPS8, VILL,
HENMT1, PAOX, MSANTD2, TBL1X, KTN1-AS1, PSMD3, MIRLET7IHG, LOC124906892, ENSG00000282840, COA1, GBX1, MED22, NUP210, AL035404.2, MELTF, AC007601.2, ENSG00000247317, MIR4297, ALDH1L1-AS2, SOX6, RTP3, RNY1P16, IGLV3-19, SNORA50C, LPCAT1,
PGBD5, BAG6, GUCD1, AC007656.2, PKNOX2, MARK2, LINC01485, TRAPPC2L, EWSAT1, PGBD2, WDR3, NEAT1, RNVU1-6, TMEM259, CYP2R1, SRA1, LYRM2, YAE1, AC006504.7, SMIM19, CHRNA7, RNF44, H2AX, PKP4-AS1, KDELR1,
MDN1, PANK1, ROCK1, CLIC1, UBE2G2, H1-2, RMDN1, EML1, ENSG00000223745, WAPL-DT, KIAA0319L, CDC14A, TRIM21, LYRM7, CFTR, SPMAP2, USH1G, LARS2, TGM2, LOC124900217, PALM2AKAP2, AP1S2, WDR7, ENSG00000260081, HINT2,
DNASE1L1, ENSG00000257129, AC073651.1, AL158835.2, TLE1-DT, LINC01585, PRSS22, DCTN2, IL1R1, TFEB, NDFIP2-AS1, BPTF, TBX3, ISOC2, MRPL4, ENSG00000272523, CLDND2, TMEM170B, ANXA9, ENSG00000242537, AC009126.1, ENSG00000270982, TIA1, PSMD10, ENSG00000137843,
AC079612.2, AC138028.4, PFKFB4, ARHGEF1, CHCHD5, AL355482.1, CMPK2, SEMA5B, NDUFAF3, OR2I1, DFFB, NFIX, RB1-DT, UPP1, DICER1-AS1, SHMT2, H4C2, POLR2F, KLHL7, H2AC25, AC008763.1, RABL2B, FBXO33, ZMAT1, DHRS12,
GLUL, EPSTI1, SYT1, SMIM30, RTL10, HTD2, BCL3, MIF, PDE2A-AS1, CRNKL1, MAN2A1, LRRD1, EN2, CBLN1, RTKN2, RPL18, SS18L2, PIWIL4, HEXIM2-AS2, PALB2, COLEC11, TINF2, GEMIN8, VAX1, ZNHIT3
